Organism: Homo sapiens
Source: KEA3, mentha library
Content: binding partners from mentha

Interacting proteins (30):
ARRB2 C1QA CREB1 FADD FAS GLUL GORASP1 GRB2 HEYL HNRNPA1 HNRNPA2B1 HNRNPH1 LIMD1 LIMK2 LIMS2 MTMR4 NR2F2 SIAH1 SIAH2 SRSF1 SRSF5 SUMO1 TGFB1I1 TOX4 TP53
TP73 TRA2B UBE2I ZNF107 ZYX

Kinase: HIPK3 (homeodomain interacting protein kinase 3)
